# Translesion synthesis by Y family DNA polymerases bypasses lesions on DNA template

Organism: Homo sapiens
Source: miEAA, miRPathDB Reactome mature

microRNAs (10):
hsa-miR-6716-5p, hsa-miR-3666, hsa-miR-455-5p, hsa-miR-653-5p, hsa-miR-193b-3p, hsa-miR-4295, hsa-miR-2909, hsa-miR-301b-3p, hsa-miR-130a-3p, hsa-miR-6730-5p
